# human cytomegalovirus infection

Organism: Mus musculus
Source: Alliance of Genome Resources disease annotations
Evidence codes: IEA electronic annotation

A viral infectious disease that has material basis in Human betaherpesvirus 5 (Cytomegalovirus humanbeta5).

Associated genes (4):
- Kir3dl1 (killer cell immunoglobulin-like receptor, three domains, long cytoplasmic tail, 1): implicated via orthology, IEA based on KIR3DS1 (Hsa)
- Kir3dl2 (killer cell immunoglobulin-like receptor, three domains, long cytoplasmic tail, 2): implicated via orthology, IEA based on KIR3DS1 (Hsa)
- Ren1 (renin 1 structural): marker via orthology, IEA based on REN (Hsa)
- Ren2 (renin 2 tandem duplication of Ren1): marker via orthology, IEA based on REN (Hsa)

Identifier: DOID:0080827
Parent terms: is a Cytomegalovirus Infections
